Organism: Homo sapiens
Source: Alliance of Genome Resources disease annotations
Evidence codes: IAGP association of genotype and phenotype

Associated genes (1):
- IFNGR1 (interferon gamma receptor 1): implicated, IAGP

Disease: immunodeficiency 27B
A primary immunodeficiency disease characterized by residual cellular responses to IFNG in vitro and recurrent, moderately severe infections with environmental mycobacteria or bacillus Calmette-Guerin that has material basis in heterozygous mutation in the IFNGR1 gene on chromosome 6q23.3.
Identifier: DOID:0111956
Synonyms: autosomal dominant mendelian susceptibility to mycobacterial diseases due to partial IFNgammaR1 deficiency; autosomal dominant mendelian susceptibility to mycobacterial diseases due to partial interferon gamma receptor 1 deficiency; autosomal dominant MSMD due to partial IFNgammaR1 deficiency; autosomal dominant MSMD due to partial interferon gamma receptor 1 deficiency; IFNGR1 deficiency, autosomal dominant; IMD27B
Parent terms: is a autosomal dominant disease; is a primary immunodeficiency disease
